Set: slc29a1
Organism: Homo sapiens
Source: Harmonizome dataset GeneRIF Biological Term Annotations
Set type: biological term
Association: gene-biological term associations from literature-supported statements describing functions of genes
Measurement: association by literature curation
solute carrier family 29 (equilibrative nucleoside transporter), member 1. This gene is a member of the equilibrative nucleoside transporter family. The gene encodes a transmembrane glycoprotein that localizes to the plasma and mitochondrial membranes and mediates the cellular uptake of nucleosides from the surrounding medium. The protein is categorized as an equilibrative (as opposed to concentrative) transporter that is sensitive to inhibition by nitrobenzylthioinosine (NBMPR). Nucleoside transporters are required for nucleotide synthesis in cells that lack de novo nucleoside synthesis pathways, and are also necessary for the uptake of cytotoxic nucleosides used for cancer and viral chemotherapies. Multiple alternatively spliced variants, encoding the same protein, have been found for this gene. [provided by RefSeq, Jul 2008] (NCBI Entrez Gene Database, 2030)

Genes (7):
- CEBPA (CCAAT enhancer binding protein alpha)
- DDIT3 (DNA damage inducible transcript 3)
- RRM1 (ribonucleotide reductase catalytic subunit M1)
- SLC28A3 (solute carrier family 28 member 3)
- SLC29A1 (solute carrier family 29 member 1 (Augustine blood group))
- SLC29A2 (solute carrier family 29 member 2)
- SP1 (Sp1 transcription factor)
